Organism: Mus musculus
Source: Gene Ontology annotations
Aspect: biological process
Evidence codes: IDA direct assay; IEA electronic annotation; IGI genetic interaction; IMP mutant phenotype

Genes annotated directly (3):
- Bbs10 (Bardet-Biedl syndrome 10): acts upstream of or within, IMP PMID:36125046
- Gnat1 (G protein subunit alpha transducin 1): acts upstream of or within, IDA PMID:19815523; IGI with Gnat2 PMID:19815523; IMP PMID:19815523 | involved in, IEA
- Gnat2 (G protein subunit alpha transducin 2): acts upstream of or within, IDA PMID:19815523; IGI with Gnat1 PMID:19815523; IMP PMID:19815523 | involved in, IEA

Further genes annotated to more specific terms (15):
Ahi1, Cabp4, Cnga3, Crb2, Dio3, Hcn1, Mir124a-1, Mir124a-2, Mir182, Mir183, Mir96, Pde6c, Rorb, Rp1, Thy1

GO term: retinal cone cell differentiation
The process in which a relatively unspecialized cell acquires the specialized features of a retinal cone cell.
Identifier: GO:0042670
Parent terms: is a camera-type eye photoreceptor cell differentiation
Child terms with annotated genes: retinal cone cell development (16)
